# PMC4331807-1471-2164-16-S3-S4-S2.xls-Sheet1-Up-regulated Gene

Organism: Homo sapiens
Source: Enrichr library Rummagene signatures
Set type: gene sets mined from supplementary tables of open-access papers
Resource: https://rummagene.com/

Labelled up (36):
CAMK2N1 RNASET2 SF3B2 PDIA6 EIF6 RETREG3 USP7 NDUFV1 NME1 RPN1 POLD2 HNRNPA0 PRCC SMARCE1 MCM7 HNRNPF PSMB3 HSPA9 NELFCD SEC31A SHMT2 SSRP1 HNRNPAB UBA1 CKS2
ACLY ILF2 TUBB AHCY ZMIZ1 SLC38A1 FADD TOX3 CHD8 PDIA3 COPG1

Study: PMC4331807
